# lactase activity

Organism: Homo sapiens
Source: Gene Ontology annotations
Aspect: molecular function
Evidence codes: IBA biological aspect of ancestor; IDA direct assay; IEA electronic annotation; IMP mutant phenotype

Catalysis of the reaction: lactose + H2O = D-glucose + D-galactose.

Genes annotated directly (1):
- LCT (lactase): enables, IDA PMID:12594539; IMP PMID:16400612; IDA PMID:3929764; IDA PMID:9762914; 2 more

Identifier: GO:0000016
Synonyms: lactose galactohydrolase activity
Parent terms: is a hydrolase activity, hydrolyzing O-glycosyl compounds
